# immunodeficiency 47

Organism: Homo sapiens
Source: Rat Genome Database disease ontology annotations
Evidence codes: IAGP association of genotype and phenotype

A primary immunodeficiency disease characterized by liver dysfunction, recurrent bacterial infections, hypogammaglobulinemia, and defective glycosylation of serum proteins that has material basis in hemizygous mutation in the ATP6AP1 gene on chromosome Xq28.

Genes annotated directly (1):
- ATP6AP1 (ATPase H+ transporting accessory protein 1): IAGP from ClinVar; IAGP from OMIM; IAGP from ClinVar PMID:25741868; 2 more

Identifier: DOID:0112002
Synonyms: ATP6AP1-RELATED DISORDER; CDG2S; CDG IIs; CDGIIs; congenital disorder of glycosylation, type IIs; IMD47
Parent terms: is a congenital disorder of glycosylation type II; is a X-linked recessive disease; is a primary immunodeficiency disease
